glycerol metabolic process
Saccharomyces cerevisiae S288C, Gene Ontology annotations

The chemical reactions and pathways involving glycerol, 1,2,3-propanetriol, a sweet, hygroscopic, viscous liquid, widely distributed in nature as a constituent of many lipids.

Identifier: GO:0006071
Synonyms: glycerol metabolism
Parent terms: is a carbohydrate metabolic process; is a polyol metabolic process
Child terms with annotated genes: glycerol biosynthetic process (4); glycerol catabolic process (6)
Aspect: biological process
Evidence codes: IBA biological aspect of ancestor; IEA electronic annotation; IMP mutant phenotype

Genes annotated directly (6):
- GUT1 (glycerol kinase): involved in, IMP PMID:8358828; IBA
- GUT2 (glycerol-3-phosphate dehydrogenase): involved in, IMP PMID:8256521
- DAK1 (dihydroxyacetone kinase): involved in, IEA
- GPD2 (glycerol-3-phosphate dehydrogenase (NAD(+)) GPD2): involved in, IMP PMID:9171333
- TCO89 (Tco89p): involved in, IMP PMID:10931309
- DAK2 (dihydroxyacetone kinase): involved in, IEA

Further genes annotated to more specific terms (6):
YIG1, GPP1, GPD1, GCY1, GPP2, GUP1
